microRNA set: cortical granule (GO:0060473)
Species: Mus musculus
Database: miEAA, GO Annotations indirect mature

microRNAs (3):
mmu-miR-30e-5p, mmu-miR-19b-3p, mmu-miR-124-3p
